# asperger syndrome

Organism: Homo sapiens
Source: Harmonizome dataset DISEASES Text-mining Gene-Disease Association Evidence Scores
Set type: disease
Association: gene-disease associations from automated text-mining of biomedical literature
Measurement: association by text-mining

An autism spectrum disorder that is characterized by significant difficulties in social interaction, along with restricted and repetitive patterns of behavior and interests. It differs from other autism spectrum disorders by its relative preservation of linguistic and cognitive development. (Human Disease Ontology, DOID_0050432)

Genes (82):
NLGN4X, ZNF232, NLGN3, RGPD4, NLGN4Y, SHANK3, SLC25A12, CARS2, SLC25A11, ARMC3, GABRB3, NRXN1, DLGAP1, KIF1C, GLCE, DISC1, ARHGAP24, OXTR, ABCA7, TMEM185A, FETUB, PDLIM4, OXT, ZNHIT2, TSNAX,
ST7, IMMP2L, AVPR1B, ERC1, ZBTB20, USP6, CARS1, MED22, DVL3, GNB1L, SLC16A7, SPAG7, SLC1A1, UBE3A, NALF2, MECP2, ENO3, CHRNE, TLE1, SGCE, SIX2, HOXA1, CNTNAP2, SHOX, ENPEP,
HTR2A, MRPS7, SLC6A4, SLITRK1, TSC2, APOC2, AMELY, NTRK1, CYP11B1, CYP17A1, BMP6, SULT2B1, AMELX, GP1BA, AFF2, SLC17A5, CYP19A1, BPI, DRD3, RELN, GCH1, CTRL, STX1A, WFS1, TPH1,
SCN1A, FOXP2, ELP1, CYP11B2, HRAS, GNAS, PTEN
